Organism: Gallus gallus
Source: Gene Ontology annotations
Aspect: molecular function
Evidence codes: IEA electronic annotation; ISS sequence or structural similarity

Genes annotated directly (1):
- EPHA4 (EPH receptor A4): enables, IEA; ISS

GO term: DH domain binding
Binding to a DH (Dbl homology) domain of a protein. The DH domain contains three structurally conserved regions separated by more variable regions. It is composed of 11 alpha helices that are folded into a flattened, elongated alpha-helix bundle in which two of the three conserved regions, conserved region 1 (CR1) and conserved region 3 (CR3), are exposed near the centre of one surface. CR1 and CR3, together with a part of alpha-6 and the DH/PH (pleckstrin homology) junction site, constitute the Rho GTPase interacting pocket.
Identifier: GO:0097161
Parent terms: is a protein domain specific binding
